Set: PMC8933915-12935 2022 2542 MOESM9 ESM.xlsx-unique Genes Overlap MET-Unnamed 26 MET
Species: Homo sapiens
Database: Enrichr library Rummagene kinases
Study: PMC8933915
Set type: gene sets mined from supplementary tables of open-access papers
Resource: https://rummagene.com/

Genes (20):
- ARHGEF39 (Rho guanine nucleotide exchange factor 39)
- BRCA1 (BRCA1 DNA repair associated)
- CCNE2 (cyclin E2)
- CCNF (cyclin F)
- CENPN (centromere protein N)
- CLSPN (claspin)
- DNAJA1 (DnaJ heat shock protein family (Hsp40) member A1)
- E2F8 (E2F transcription factor 8)
- FBXO5 (F-box protein 5)
- GINS3 (GINS complex subunit 3)
- HSPH1 (heat shock protein family H (Hsp110) member 1)
- LANCL2 (LanC like glutathione S-transferase 2)
- LMNB1 (lamin B1)
- MCM10 (minichromosome maintenance 10 replication initiation factor)
- NCOA5 (nuclear receptor coactivator 5)
- SFPQ (splicing factor proline and glutamine rich)
- SKP2 (S-phase kinase associated protein 2)
- SPC25 (SPC25 component of NDC80 kinetochore complex)
- TOE1 (target of EGR1, exonuclease)
- UHRF1 (ubiquitin like with PHD and ring finger domains 1)
